Organism: Homo sapiens
Source: miEAA, NPInter mature

microRNAs (9):
hsa-miR-378e, hsa-miR-378c, hsa-miR-378i, hsa-miR-378f, hsa-miR-378a-5p, hsa-miR-378b, hsa-miR-422a, hsa-miR-378h, hsa-miR-378d

microRNA set: AC007292.6
